Relations of Homo sapiens PABIR2 in curated interaction databases, through Pathway Commons

PABIR2 interacts with ANKRD29 (IntAct/BioGRID) [PMID 26186194, 28514442, 33961781]; APEX1 (BioGRID) [PMID 28986522]; BAP1 (BioGRID) [PMID 35446349]; CBY1 (IntAct/BioGRID) [PMID 27173435]; CHM (IntAct) [PMID 19615732]; CRYAA (BioGRID) [PMID 24453475]; DDA1 (BioGRID) [PMID 37689310]; DYRK1A (BioGRID) [PMID 33961781]; FHL3 (IntAct/BioGRID) [PMID 26186194, 28514442, 33961781]; GRN (BioGRID) [PMID 33961781]; IFI30 (IntAct/BioGRID) [PMID 26186194, 28514442, 33961781]; KPNA1 (BioGRID) [PMID 33961781]; MYC (IntAct) [PMID 21150319]; NTAQ1 (IntAct/BioGRID) [PMID 28514442, 33961781]; NUP50 (BioGRID) [PMID 34079125]; PABIR1 (IntAct/BioGRID) [PMID 26186194, 28514442, 33961781]; PLOD1 (IntAct/BioGRID) [PMID 28514442, 33961781]; PPP2CA (IntAct/BioGRID) [PMID 27880917]; PPP2CB (IntAct/BioGRID) [PMID 27880917]; PPP2R1A (BioGRID) [PMID 33961781]; PPP2R2B (BioGRID) [PMID 33961781]; PPP2R2C (IntAct/BioGRID) [PMID 26186194, 28514442, 33961781]; PPP2R2D (BioGRID) [PMID 33961781]; RAE1 (BioGRID) [PMID 19615732]; SCRN2 (IntAct/BioGRID) [PMID 26186194, 28514442].
PABIR2 interacts with SFN (BioGRID) [PMID 33961781]; SNRNP40 (BioGRID) [PMID 37689310]; SPIN2B (IntAct/BioGRID) [PMID 26186194, 28514442, 33961781]; TGM1 (BioGRID) [PMID 33961781]; TUSC3 (IntAct/BioGRID) [PMID 28514442, 33961781]; VBP1 (BioGRID) [PMID 33961781]; WDR48 (IntAct/BioGRID) [PMID 19615732]; WDR83 (IntAct/BioGRID) [PMID 26186194, 28514442, 33961781]; XPO1 (BioGRID) [PMID 26673895]; YWHAB (IntAct/BioGRID) [PMID 28514442, 33961781, 36931259]; YWHAE (IntAct/BioGRID) [PMID 31980649, 33961781, 35271311, 36931259]; YWHAG (IntAct/BioGRID) [PMID 28514442, 33961781, 35271311, 36931259]; YWHAH (IntAct/BioGRID) [PMID 28514442, 33961781, 36931259]; YWHAQ (IntAct/BioGRID) [PMID 28514442, 33961781, 36931259]; YWHAZ (IntAct/BioGRID) [PMID 28514442, 33961781, 36931259].